FLOT1 (Homo sapiens): relations recorded in curated interaction databases

FLOT1 interacts with ABCA1 (IntAct/BioGRID) [PMID 15469992]; ABCC1 (BioGRID) [PMID 22939629]; ABCE1 (BioGRID) [PMID 25659154]; ABLIM1 (BioGRID) [PMID 34079125]; ACAT1 (BioGRID) [PMID 22939629]; ACTB (IntAct/BioGRID) [PMID 26496610]; ADD1 (BioGRID) [PMID 34079125]; ADD2 (BioGRID) [PMID 34079125]; ADD3 (BioGRID) [PMID 34079125]; ADGRL2 (BioGRID) [PMID 34079125]; AFG3L2 (BioGRID) [PMID 34079125]; AHCY (IntAct) [PMID 28877994]; AKAP12 (BioGRID) [PMID 34079125]; AKAP5 (BioGRID) [PMID 34079125]; ALDOA (IntAct) [PMID 23219802]; ANK2 (BioGRID) [PMID 34079125]; ANK3 (BioGRID) [PMID 34079125]; ANKRD26 (BioGRID) [PMID 34079125]; ANLN (BioGRID) [PMID 31586073]; AP3M1 (BioGRID) [PMID 34079125]; APC (BioGRID) [PMID 34079125]; APEX1 (BioGRID) [PMID 28986522]; APOO (BioGRID) [PMID 32877691]; APP (IntAct/HPRD) [PMID 16480949]; AQP1 (IntAct) [PMID 23219802].
FLOT1 interacts with AR (BioGRID) [PMID 32814769]; ARG1 (IntAct/HPRD) [PMID 17113085]; ARHGAP21 (BioGRID) [PMID 34079125]; ARHGAP32 (BioGRID) [PMID 34079125]; ARHGAP39 (BioGRID) [PMID 34079125]; ARHGAP40 (BioGRID) [PMID 32203420]; ARHGEF12 (BioGRID) [PMID 34079125]; ARHGEF25 (BioGRID) [PMID 32203420]; ARHGEF4 (BioGRID) [PMID 32203420]; ARL13B (BioGRID) [PMID 34079125]; ATP2B1 (BioGRID) [PMID 34079125]; ATP2B4 (IntAct) [PMID 23219802]; ATP5F1A (IntAct/BioGRID) [PMID 22939629, 24983503]; ATP5F1B (IntAct) [PMID 24983503]; ATP6AP2 (IntAct/BioGRID) [PMID 26496610]; ATP6V1A (IntAct) [PMID 21674799]; ATP6V1B1 (BioGRID) [PMID 21674799]; AURKB (BioGRID) [PMID 20430883]; BACE1 (IntAct) [PMID 24612608]; BANP (IntAct/BioGRID) [PMID 32296183]; BASP1 (BioGRID) [PMID 34079125]; BBS1 (IntAct) [PMID 18000879]; BBS2 (IntAct) [PMID 18000879]; BBS4 (IntAct) [PMID 18000879]; BBS7 (IntAct) [PMID 18000879].
FLOT1 interacts with BCAM (IntAct) [PMID 23219802]; BCAR1 (BioGRID) [PMID 33001583]; BCL2L1 (BioGRID) [PMID 27684187]; BIRC3 (BioGRID) [PMID 30948266]; BMI1 (IntAct) [PMID 34316702]; BRAF (BioGRID) [PMID 34079125]; C1orf226 (BioGRID) [PMID 34079125]; C9orf78 (BioGRID) [PMID 35241646]; CA9 (BioGRID) [PMID 22939629]; CAD (BioGRID) [PMID 34079125]; CALD1 (BioGRID) [PMID 35271311]; CANX (IntAct/BioGRID) [PMID 29568061]; CAPN10 (IntAct/BioGRID) [PMID 21988832]; CAPZA2 (IntAct/BioGRID) [PMID 26496610]; CASK (BioGRID) [PMID 34079125]; CASKIN2 (BioGRID) [PMID 34079125]; CAV1 (IntAct/BioGRID) [PMID 10212252, 22936677, 25204797, 34079125]; CBARP (BioGRID) [PMID 34079125]; CBL (BioGRID) [PMID 11001060, 36470425]; CBX1 (IntAct/BioGRID) [PMID 20360068]; CCDC102B (IntAct/BioGRID) [PMID 32296183]; CCDC8 (BioGRID) [PMID 24711643, 34079125]; CCDC85C (BioGRID) [PMID 34079125]; CCDC88A (BioGRID) [PMID 34079125]; CCDC90B (BioGRID) [PMID 32877691].
FLOT1 interacts with CCT4 (BioGRID) [PMID 34079125]; CD177 (IntAct) [PMID 21193407]; CD47 (IntAct) [PMID 23219802]; CDC42 (BioGRID) [PMID 31871319]; CDC42BPA (BioGRID) [PMID 34079125]; CDC42BPB (BioGRID) [PMID 34079125]; CDCA3 (BioGRID) [PMID 33961781, 34079125]; CDH1 (BioGRID) [PMID 25468996]; CEP55 (BioGRID) [PMID 34079125]; CEP89 (BioGRID) [PMID 34079125]; CERS2 (BioGRID) [PMID 22939629]; CFTR (IntAct) [PMID 29924966, 36012204]; CGAS (BioGRID) [PMID 30471916]; CHMP4B (IntAct/BioGRID) [PMID 26496610, 31586073]; CIT (BioGRID) [PMID 31586073]; CNNM3 (BioGRID) [PMID 34079125]; COPS5 (IntAct) [PMID 18850735]; COX15 (IntAct/BioGRID) [PMID 29128334]; COX5B (IntAct/BioGRID) [PMID 32296183]; CPNE8 (BioGRID) [PMID 34079125]; CRYBG3 (BioGRID) [PMID 34079125]; CSNK1G3 (BioGRID) [PMID 33961781]; CTNNA1 (BioGRID) [PMID 34079125]; CTNNAL1 (BioGRID) [PMID 34079125]; CTNNB1 (BioGRID) [PMID 34079125].
FLOT1 interacts with CTNND1 (BioGRID) [PMID 34079125]; CTTN (IntAct) [PMID 28877994]; CUL7 (BioGRID) [PMID 24711643]; CXADR (BioGRID) [PMID 34079125]; CYC1 (IntAct) [PMID 24983503]; DBN1 (IntAct/BioGRID) [PMID 26496610]; DIABLO (BioGRID) [PMID 32877691]; DIP2B (BioGRID) [PMID 34079125]; DISC1 (IntAct/BioGRID) [PMID 29961565]; DLG1 (BioGRID) [PMID 34079125]; DLG5 (BioGRID) [PMID 34079125]; DLST (IntAct/BioGRID) [PMID 29128334]; DNAJA2 (BioGRID) [PMID 34079125]; DNAJC19 (BioGRID) [PMID 33957083]; DNAL4 (BioGRID) [PMID 33961781]; DOT1L (BioGRID) [PMID 35850772]; DSC2 (BioGRID) [PMID 34079125]; DSG2 (BioGRID) [PMID 34079125]; DST (BioGRID) [PMID 34079125]; DTNA (BioGRID) [PMID 34079125]; DTNB (BioGRID) [PMID 34079125]; DZIP1 (BioGRID) [PMID 34079125]; ECPAS (BioGRID) [PMID 20682791]; ECT2 (BioGRID) [PMID 31586073]; EED (BioGRID) [PMID 24457600].
FLOT1 interacts with EFNB1 (BioGRID) [PMID 34079125]; EFR3A (BioGRID) [PMID 34079125]; EFR3B (BioGRID) [PMID 34079125]; EFTUD2 (BioGRID) [PMID 25263594]; EGFR (BioGRID) [PMID 34079125]; EHBP1 (BioGRID) [PMID 34079125]; ELF2 (IntAct/BioGRID) [PMID 35140242]; ELF4 (IntAct/BioGRID) [PMID 35140242]; ELF5 (IntAct/BioGRID) [PMID 35140242]; EMC1 (BioGRID) [PMID 22939629]; EMP3 (IntAct) [PMID 30614533]; EPB41 (BioGRID) [PMID 34079125]; EPB41L1 (BioGRID) [PMID 34079125]; EPB41L2 (BioGRID) [PMID 34079125]; EPB41L3 (BioGRID) [PMID 34079125]; EPB41L5 (BioGRID) [PMID 34079125]; EPB42 (IntAct) [PMID 23219802]; EPHA2 (BioGRID) [PMID 34079125]; ERBB2 (BioGRID) [PMID 34079125]; ERBIN (BioGRID) [PMID 34079125]; ERH (IntAct/BioGRID) [PMID 20360068]; ERLIN2 (BioGRID) [PMID 22939629]; ESR2 (BioGRID) [PMID 29509190]; ESYT2 (BioGRID) [PMID 34079125]; ETV4 (IntAct/BioGRID) [PMID 35140242].
FLOT1 interacts with ETV6 (IntAct/BioGRID) [PMID 35140242]; EXOC3 (BioGRID) [PMID 34079125]; EZH2 (BioGRID) [PMID 36517590]; FAM131B (BioGRID) [PMID 34079125]; FAM135A (BioGRID) [PMID 34079125]; FAM171A1 (BioGRID) [PMID 34079125]; FAM171A2 (BioGRID) [PMID 34079125]; FAM171B (BioGRID) [PMID 34079125]; FAM3C (BioGRID) [PMID 22939629]; FAM83B (BioGRID) [PMID 34079125]; FAM90A1 (IntAct/BioGRID) [PMID 32296183]; FANCD2 (BioGRID) [PMID 31180492]; FARP1 (BioGRID) [PMID 34079125]; FBF1 (IntAct/BioGRID) [PMID 26638075]; FBXO7 (BioGRID) [PMID 33961781]; FERMT2 (BioGRID) [PMID 34079125]; FGD5 (BioGRID) [PMID 33762435]; FLNA (IntAct/BioGRID) [PMID 26496610]; FLOT2 (IntAct/BioGRID/HPRD) [PMID 17113085, 19318123, 22939629, 23219802, 24167781, 24809731 and 3 more]; FMN2 (BioGRID) [PMID 34079125]; FN1 (IntAct/BioGRID) [PMID 19738201]; FRS2 (BioGRID) [PMID 22235335, 34079125]; FTH1 (BioGRID) [PMID 33961781]; FYN (HPRD) [PMID 11598189]; GAB1 (BioGRID) [PMID 34079125].
FLOT1 interacts with GABRA1 (BioGRID) [PMID 36030824]; GATA4 (BioGRID) [PMID 35182466]; GLUD1 (BioGRID) [PMID 34079125]; GMIP (IntAct/BioGRID) [PMID 32203420]; GNG12 (BioGRID) [PMID 22939629]; GOLM1 (IntAct/HPRD) [PMID 16169070]; GOLT1B (IntAct/BioGRID) [PMID 26496610]; GORASP2 (IntAct/BioGRID) [PMID 28514442]; GPRC5B (BioGRID) [PMID 33961781]; GPRIN1 (BioGRID) [PMID 34079125]; GPRIN3 (BioGRID) [PMID 34079125]; H3C1 (IntAct/BioGRID) [PMID 25281560]; H3C10 (IntAct/BioGRID) [PMID 25281560]; H3C11 (IntAct/BioGRID) [PMID 25281560]; H3C12 (IntAct/BioGRID) [PMID 25281560]; H3C2 (IntAct/BioGRID) [PMID 25281560]; H3C3 (IntAct/BioGRID) [PMID 25281560]; H3C4 (IntAct/BioGRID) [PMID 25281560]; H3C6 (IntAct/BioGRID) [PMID 25281560]; H3C7 (IntAct/BioGRID) [PMID 25281560]; H3C8 (IntAct/BioGRID) [PMID 25281560]; HASPIN (IntAct/BioGRID) [PMID 32707033]; HAX1 (BioGRID) [PMID 32877691]; HDAC6 (BioGRID) [PMID 35676659]; HGS (BioGRID) [PMID 28581508].
FLOT1 interacts with HM13 (BioGRID) [PMID 22939629]; HNF4A (BIND) [PMID 14988562]; HRAS (IntAct/BioGRID) [PMID 30194290, 30639242]; HSPA9 (IntAct) [PMID 24983503]; HSPD1 (IntAct) [PMID 24983503]; HTT (IntAct/BioGRID) [PMID 25959826, 32814053]; IARS2 (BioGRID) [PMID 34079125]; ICAM4 (IntAct) [PMID 23219802]; IGF2BP1 (BioGRID) [PMID 30581152]; ILF3 (BioGRID) [PMID 22751105]; ILVBL (BioGRID) [PMID 22939629]; INCENP (BioGRID) [PMID 20430883]; IQGAP1 (BioGRID) [PMID 34079125]; IRF1 (IntAct/BioGRID) [PMID 35140242]; IRF3 (IntAct/BioGRID) [PMID 35140242]; IRF8 (IntAct/BioGRID) [PMID 35140242]; IRS4 (BioGRID) [PMID 34079125]; ISG15 (BioGRID) [PMID 33024031]; ITSN1 (BioGRID) [PMID 34079125]; JMJD6 (BioGRID) [PMID 33684176]; JPH1 (BioGRID) [PMID 34079125]; JUP (BioGRID) [PMID 34079125]; KANK2 (BioGRID) [PMID 34079125]; KCNB2 (BioGRID) [PMID 34079125]; KCNK3 (IntAct) [PMID 36012204].
FLOT1 interacts with KEL (IntAct) [PMID 23219802]; KIAA1217 (BioGRID) [PMID 34079125]; KIAA1549 (BioGRID) [PMID 34079125]; KIDINS220 (BioGRID) [PMID 34079125]; KIF14 (BioGRID) [PMID 31586073]; KIF20A (BioGRID) [PMID 31586073]; KIF23 (BioGRID) [PMID 31586073]; KIRREL1 (BioGRID) [PMID 34079125]; KRAS (IntAct/BioGRID) [PMID 30194290]; L1TD1 (IntAct) [PMID 25702638]; LAMTOR1 (BioGRID) [PMID 33961781]; LAMTOR2 (BioGRID) [PMID 22939629]; LCK (BioGRID) [PMID 34079125]; LDHB (BioGRID) [PMID 34079125]; LGALS9 (BioGRID) [PMID 31995728]; LHX4 (IntAct/BioGRID) [PMID 35140242]; LIMA1 (IntAct/BioGRID) [PMID 26496610]; LLGL1 (BioGRID) [PMID 34079125]; LMAN2 (BioGRID) [PMID 22939629]; LMTK2 (BioGRID) [PMID 34079125]; LNX1 (BioGRID) [PMID 29121065]; LRRC49 (BioGRID) [PMID 34079125]; LSR (BioGRID) [PMID 34079125]; LZTS2 (BioGRID) [PMID 34079125]; MACF1 (BioGRID) [PMID 34079125].
FLOT1 interacts with MAEA (BioGRID) [PMID 22939629]; MAGI1 (BioGRID) [PMID 34079125]; MAN2A1 (BioGRID) [PMID 22939629]; MAP4K4 (BioGRID) [PMID 34079125]; MAPT (IntAct) [PMID 35063084]; MARCHF5 (BioGRID) [PMID 32877691]; MARK2 (BioGRID) [PMID 34079125]; MARK3 (BioGRID) [PMID 34079125]; MCUR1 (BioGRID) [PMID 32877691]; MINK1 (BioGRID) [PMID 34079125]; MMGT1 (IntAct/BioGRID) [PMID 26496610, 27342126]; MOB2 (BioGRID) [PMID 37536630]; MPDZ (BioGRID) [PMID 34079125]; MPP7 (BioGRID) [PMID 34079125]; MRPL38 (BioGRID) [PMID 22939629]; MRPL50 (BioGRID) [PMID 22939629]; MRPL55 (BioGRID) [PMID 22939629]; MRPL58 (BioGRID) [PMID 22939629]; MRPS31 (BioGRID) [PMID 22939629]; MRPS5 (BioGRID) [PMID 22939629]; MYEF2 (IntAct/BioGRID) [PMID 26496610]; MYH15 (IntAct/BioGRID) [PMID 30021884]; MYH9 (IntAct/BioGRID) [PMID 26496610]; MYO19 (IntAct/BioGRID) [PMID 26496610]; MYO1B (BioGRID) [PMID 34079125].
FLOT1 interacts with MYO1D (BioGRID) [PMID 34079125]; NAPA (IntAct) [PMID 28877994]; NAPG (IntAct) [PMID 28877994]; NCKAP5L (BioGRID) [PMID 34079125]; NDUFS6 (BioGRID) [PMID 22939629]; NECTIN2 (BioGRID) [PMID 34079125]; NF1 (BioGRID) [PMID 34079125]; NF2 (BioGRID) [PMID 34079125]; NFATC3 (IntAct/BioGRID) [PMID 35140242]; NFE2L2 (IntAct) [PMID 34591642]; NGB (BIND/BioGRID/HPRD) [PMID 15120622, 15939299]; NHSL3 (BioGRID) [PMID 34079125]; NIBAN2 (BioGRID) [PMID 34079125]; NIN (BioGRID) [PMID 28718761]; NISCH (BioGRID) [PMID 34079125]; NME7 (IntAct/BioGRID) [PMID 32296183]; NOS1AP (BioGRID) [PMID 34079125]; NOTCH1 (BioGRID) [PMID 34079125]; NOTCH2 (BioGRID) [PMID 34079125]; NPC1 (BioGRID) [PMID 33144569]; NPLOC4 (BioGRID) [PMID 22939629]; NRAS (IntAct/BioGRID) [PMID 30194290]; NUMB (BioGRID) [PMID 34079125]; NUMBL (BioGRID) [PMID 34079125]; NUP188 (BioGRID) [PMID 34079125].
FLOT1 interacts with NUPR1 (BioGRID) [PMID 32780723]; OBSL1 (BioGRID) [PMID 24711643]; OCIAD1 (BioGRID) [PMID 22939629, 32877691]; OCLN (BioGRID) [PMID 34079125]; OCRL (IntAct) [PMID 25107275]; OFD1 (IntAct/BioGRID) [PMID 26638075]; PAK4 (BioGRID) [PMID 34079125]; PALM (BioGRID) [PMID 34079125]; PALM2AKAP2 (BioGRID) [PMID 34079125]; PARD3 (BioGRID) [PMID 34079125]; PATJ (BioGRID) [PMID 34079125]; PAX8 (IntAct/BioGRID) [PMID 35140242]; PCGF2 (BioGRID) [PMID 33961781]; PCLO (IntAct/BioGRID) [PMID 30021884]; PCNA (IntAct) [PMID 26030842]; PDE8A (BioGRID) [PMID 34079125]; PDGFRA (IntAct/BioGRID) [PMID 26496610]; PDHA1 (IntAct/BioGRID) [PMID 29128334]; PEAK1 (BioGRID) [PMID 34079125]; PHACTR4 (BioGRID) [PMID 34079125]; PHB1 (IntAct) [PMID 24983503]; PHGDH (IntAct) [PMID 28877994]; PHLDB2 (BioGRID) [PMID 34079125]; PI4KA (BioGRID) [PMID 34079125]; PICALM (BioGRID) [PMID 22939629, 34079125].
FLOT1 interacts with PIK3CA (IntAct) [PMID 34591642]; PIK3R1 (BioGRID) [PMID 34079125]; PIK3R2 (BioGRID) [PMID 34079125]; PIM3 (IntAct/BioGRID) [PMID 32707033]; PKHD1 (BioGRID) [PMID 34079125]; PKP2 (BioGRID) [PMID 34079125]; PKP4 (BioGRID) [PMID 34079125]; PLCH1 (BioGRID) [PMID 34079125]; PLEC (BioGRID) [PMID 34079125]; PLEKHA1 (BioGRID) [PMID 34079125]; PLEKHA4 (BioGRID) [PMID 31091453]; PLEKHA5 (BioGRID) [PMID 34079125]; PLEKHA7 (IntAct/BioGRID) [PMID 28877994, 34079125]; POLR2B (BioGRID) [PMID 34079125]; POLR3K (BioGRID) [PMID 33961781]; PPFIA1 (BioGRID) [PMID 34079125]; PPFIBP1 (BioGRID) [PMID 34079125]; PPP1R13B (BioGRID) [PMID 34079125]; PRC1 (BioGRID) [PMID 31586073]; PRKN (BioGRID) [PMID 35256949, 35509820]; PRNP (BioGRID) [PMID 36543142]; PSD3 (BioGRID) [PMID 34079125]; PSMD4 (BioGRID) [PMID 18164080]; PTOV1 (BioGRID) [PMID 15713644]; PTPN1 (IntAct/BioGRID) [PMID 26496610].
FLOT1 interacts with PTPN13 (BioGRID) [PMID 34079125]; PTPN14 (BioGRID) [PMID 34079125]; PTRH2 (BioGRID) [PMID 22939629]; RAB11A (BioGRID) [PMID 35271311]; RAB11FIP1 (BioGRID) [PMID 34079125]; RAB11FIP5 (BioGRID) [PMID 34079125]; RAB25 (BioGRID) [PMID 37232246]; RAB2A (IntAct/BioGRID) [PMID 26496610]; RAB31 (BioGRID) [PMID 22939629]; RAB5C (IntAct/BioGRID) [PMID 22939629, 26496610]; RAB7A (IntAct/BioGRID) [PMID 26496610]; RAC1 (BioGRID) [PMID 31871319]; RAC2 (BioGRID) [PMID 31871319]; RAC3 (BioGRID) [PMID 31871319]; RAD18 (BioGRID) [PMID 27377895]; RAF1 (BioGRID) [PMID 34079125, 36244648]; RAI14 (BioGRID) [PMID 34079125]; RANBP1 (BioGRID) [PMID 35271311]; RASAL2 (BioGRID) [PMID 34079125]; RASSF8 (BioGRID) [PMID 34079125]; RHOA (BioGRID) [PMID 31871319]; RHOB (BioGRID) [PMID 31871319]; RHOBTB2 (BioGRID) [PMID 31871319]; RHOC (BioGRID) [PMID 31871319]; RHOD (BioGRID) [PMID 31871319].
FLOT1 interacts with RHOF (BioGRID) [PMID 31871319]; RHOG (BioGRID) [PMID 31871319]; RHOH (BioGRID) [PMID 31871319]; RHOJ (BioGRID) [PMID 31871319]; RHOQ (BioGRID) [PMID 31871319]; RHOU (BioGRID) [PMID 31871319]; RHOV (BioGRID) [PMID 31871319]; RICTOR (BioGRID) [PMID 34079125]; RIGI (BioGRID) [PMID 32513696]; RING1 (BioGRID) [PMID 33961781]; RND2 (BioGRID) [PMID 31871319]; RNF4 (BioGRID) [PMID 29180619]; ROCK1 (BioGRID) [PMID 34079125]; ROR2 (BioGRID) [PMID 34079125]; RPL36A-HNRNPH2 (BioGRID) [PMID 34079125]; RPN1 (IntAct) [PMID 28877994]; RPRD1B (IntAct) [PMID 28877994]; RPS15 (BioGRID) [PMID 22939629]; RPS27A (BioGRID) [PMID 34079125]; RPSA (IntAct) [PMID 28877994]; RRBP1 (IntAct) [PMID 28877994]; RSPH1 (IntAct) [PMID 35914814]; RSPRY1 (IntAct) [PMID 28877994]; RUVBL1 (BioGRID) [PMID 34079125]; S100A10 (BioGRID) [PMID 22939629].
FLOT1 interacts with SAFB (IntAct) [PMID 28877994]; SCAMP1 (BioGRID) [PMID 34079125]; SCARB2 (IntAct/BioGRID) [PMID 30833792]; SCRIB (BioGRID) [PMID 34079125]; SDC4 (IntAct) [PMID 28877994]; SDHA (IntAct/BioGRID) [PMID 24983503, 33961781]; SDHB (IntAct) [PMID 24983503]; SDHC (IntAct) [PMID 24983503]; SDHD (IntAct) [PMID 24983503]; SEC13 (IntAct) [PMID 28877994]; SEC23A (IntAct) [PMID 28877994]; SEC23B (IntAct) [PMID 28877994]; SEC24C (IntAct) [PMID 28877994]; SEC61A1 (BioGRID) [PMID 34079125]; SEH1L (IntAct) [PMID 28877994]; SEL1L (BioGRID) [PMID 22939629]; SEMA7A (IntAct) [PMID 28877994]; SEPHS1 (IntAct) [PMID 28877994]; SEPTIN2 (IntAct/BioGRID) [PMID 28877994, 34079125]; SEPTIN7 (IntAct/BioGRID) [PMID 28877994, 34079125]; SEPTIN9 (BioGRID) [PMID 34079125]; SERPINH1 (IntAct) [PMID 28877994]; SET (IntAct) [PMID 28877994]; SETD1A (IntAct) [PMID 28877994]; SF1 (IntAct) [PMID 28877994].
FLOT1 interacts with SFPQ (IntAct) [PMID 28877994]; SGF29 (IntAct) [PMID 28877994]; SGTA (IntAct) [PMID 28877994]; SGTB (IntAct/BioGRID) [PMID 26496610]; SH3GL1 (IntAct) [PMID 28877994]; SH3KBP1 (IntAct) [PMID 28877994]; SHBG (BIND/BioGRID/HPRD) [PMID 15862967]; SHKBP1 (IntAct) [PMID 28877994]; SIPA1L2 (BioGRID) [PMID 34079125]; SIPA1L3 (IntAct) [PMID 28877994]; SLBP (IntAct) [PMID 28877994]; SLC12A2 (BioGRID) [PMID 34079125]; SLC12A4 (BioGRID) [PMID 22939629]; SLC12A7 (BioGRID) [PMID 34079125]; SLC14A1 (IntAct/BioGRID) [PMID 23219802, 33961781]; SLC19A1 (BioGRID) [PMID 34079125]; SLC1A5 (BioGRID) [PMID 34079125]; SLC25A10 (BioGRID) [PMID 34079125]; SLC25A11 (BioGRID) [PMID 22939629]; SLC25A24 (BioGRID) [PMID 22939629]; SLC25A4 (BioGRID) [PMID 34079125]; SLC25A5 (IntAct) [PMID 24983503]; SLC29A1 (IntAct) [PMID 23219802]; SLC2A1 (IntAct) [PMID 23219802]; SLC30A1 (BioGRID) [PMID 34079125].
FLOT1 interacts with SLC34A2 (BioGRID) [PMID 33961781]; SLC38A1 (BioGRID) [PMID 34079125]; SLC38A2 (BioGRID) [PMID 22939629, 34079125]; SLC39A10 (BioGRID) [PMID 34079125]; SLC3A2 (BioGRID) [PMID 34079125]; SLC40A1 (IntAct) [PMID 23219802]; SLC4A1 (IntAct) [PMID 23219802]; SLC4A7 (BioGRID) [PMID 34079125]; SLC6A15 (BioGRID) [PMID 34079125]; SLC6A8 (BioGRID) [PMID 34079125]; SLC7A5 (BioGRID) [PMID 34079125]; SMAD2 (BioGRID) [PMID 33961781]; SMN1 (IntAct) [PMID 28877994]; SMN2 (IntAct) [PMID 28877994]; SMTN (IntAct) [PMID 28877994]; SNAP23 (BioGRID/HPRD) [PMID 16189514, 34079125]; SND1 (BioGRID) [PMID 17632523]; SNRNP70 (IntAct) [PMID 28877994]; SNTB2 (BioGRID) [PMID 34079125]; SNW1 (IntAct) [PMID 28877994]; SNX6 (BioGRID) [PMID 34079125]; SNX9 (IntAct) [PMID 28877994]; SORBS1 (BIND/IntAct/BioGRID/HPRD) [PMID 11001060, 11481476, 15128873, 15939299, 17548467, 28877994]; SORBS2 (BIND/IntAct/BioGRID/HPRD) [PMID 15128873, 28877994]; SORBS3 (BioGRID) [PMID 11481476].
FLOT1 interacts with SOX2 (IntAct/BioGRID) [PMID 35140242]; SOX5 (IntAct/BioGRID) [PMID 35140242]; SOX6 (IntAct/BioGRID) [PMID 35140242]; SPINT1 (IntAct) [PMID 28877994]; SPTA1 (IntAct) [PMID 23219802]; SPTAN1 (IntAct/BioGRID) [PMID 28877994, 34079125]; SPTB (IntAct) [PMID 23219802]; SPTBN1 (IntAct/BioGRID) [PMID 28877994, 34079125]; SPTBN2 (BioGRID) [PMID 34079125]; SQSTM1 (IntAct) [PMID 28877994]; SRC (IntAct) [PMID 28877994]; SRPK1 (IntAct/BioGRID) [PMID 23602568]; SRRM2 (IntAct) [PMID 28877994]; SRRT (IntAct) [PMID 28877994]; SSR1 (IntAct) [PMID 28877994]; STAM2 (BioGRID) [PMID 34079125]; STAT4 (IntAct/BioGRID) [PMID 35140242]; STAT5A (IntAct/BioGRID) [PMID 35140242]; STAT5B (IntAct/BioGRID) [PMID 35140242]; STOM (IntAct) [PMID 23219802]; STOML2 (IntAct) [PMID 28877994]; STON2 (IntAct) [PMID 28877994]; STX12 (IntAct) [PMID 15469992]; STXBP4 (BioGRID) [PMID 34079125]; SURF1 (BioGRID) [PMID 32877691].
FLOT1 interacts with SVIL (BioGRID) [PMID 12202484]; SYNJ2BP (BioGRID) [PMID 33961781]; SYNPO (IntAct/BioGRID) [PMID 26496610]; TANC1 (BioGRID) [PMID 34079125]; TBC1D8 (BioGRID) [PMID 34079125]; TBCK (IntAct/BioGRID) [PMID 32707033]; TCIRG1 (BioGRID) [PMID 33961781]; TEAD2 (IntAct/BioGRID) [PMID 35140242]; TFCP2 (BioGRID) [PMID 31501420]; TFRC (BioGRID) [PMID 34709727]; TIAM1 (BioGRID) [PMID 34079125]; TIPARP (BioGRID) [PMID 35439318]; TJP1 (BioGRID) [PMID 34079125]; TMEM192 (BioGRID) [PMID 33545068]; TMEM53 (BioGRID) [PMID 33961781]; TMEM63B (IntAct/BioGRID) [PMID 26496610]; TNIP2 (BioGRID) [PMID 27609421]; TNKS1BP1 (BioGRID) [PMID 34079125]; TPGS1 (BioGRID) [PMID 34079125]; TRIM25 (BioGRID) [PMID 29117863]; TRIM31 (BioGRID) [PMID 34650049]; TRIM67 (BioGRID) [PMID 36215168]; TRIO (BioGRID) [PMID 34079125]; TRIP13 (BioGRID) [PMID 34079125]; TUBA1C (BioGRID) [PMID 22939629].
FLOT1 interacts with TUBB2A (BioGRID) [PMID 34079125]; TUBD1 (BioGRID) [PMID 33961781]; TUFM (IntAct) [PMID 24983503]; U2AF2 (BioGRID) [PMID 26641092]; UBA52 (BioGRID) [PMID 34079125]; UBB (BioGRID) [PMID 34079125]; UBC (IntAct/BioGRID) [PMID 16196087, 26496610, 28581508, 34079125]; UBXN6 (BioGRID) [PMID 22337587]; UNC5B (BioGRID) [PMID 34079125]; USB1 (BioGRID) [PMID 23022480]; USP11 (BioGRID) [PMID 36490346]; USP54 (BioGRID) [PMID 34079125]; USP6NL (BioGRID) [PMID 34079125]; UTRN (BioGRID) [PMID 34079125]; VAMP2 (BioGRID) [PMID 22939629, 34079125]; VANGL1 (BioGRID) [PMID 34079125]; VANGL2 (BioGRID) [PMID 34079125]; VAPA (IntAct/BioGRID) [PMID 26496610]; VAV1 (IntAct/BioGRID) [PMID 32203420]; VCAM1 (IntAct) [PMID 22623428]; VCP (BioGRID) [PMID 29540532]; VHL (BioGRID) [PMID 35205757]; VIM (IntAct/BioGRID) [PMID 26496610]; VPS53 (BioGRID) [PMID 34079125]; WDR6 (BioGRID) [PMID 34079125].
FLOT1 interacts with WWP1 (BioGRID) [PMID 35264565]; XPR1 (BioGRID) [PMID 34079125]; YAP1 (BioGRID) [PMID 31501420]; YBX1 (BioGRID) [PMID 22939629]; YES1 (BioGRID) [PMID 22936677, 33961781]; YKT6 (BioGRID) [PMID 34079125]; ZBTB18 (IntAct) [PMID 35800763]; ZDHHC23 (BioGRID) [PMID 33961781]; ZDHHC5 (IntAct/BioGRID) [PMID 31402609, 34079125]; ZFP36L2 (BioGRID) [PMID 29449217]; ZFYVE9 (BioGRID) [PMID 34079125]; ZMYND11 (BioGRID) [PMID 25263594].
FLOT1 is in a complex with CBL (CORUM) [PMID 11001060]; SORBS1 (CORUM) [PMID 11001060].